# monosaccharide metabolic process

Organism: Mus musculus
Source: miEAA, miRPathDB GO Biological process mature

microRNAs (7):
mmu-miR-151-3p mmu-miR-151-5p mmu-miR-1936 mmu-miR-206-3p mmu-miR-378b mmu-miR-463-3p mmu-miR-697
